Organism: Sus scrofa
Source: Gene Ontology annotations
Aspect: molecular function
Evidence codes: IBA biological aspect of ancestor; IEA electronic annotation

Genes annotated directly (1):
- CERT1: enables, IEA

Genes annotated directly: enables, IBA (5):
- A0A8W4FFD2
- PHETA1 (PH domain containing endocytic trafficking adaptor 1)
- PHETA2 (PH domain containing endocytic trafficking adaptor 2)
- PLEKHJ1 (pleckstrin homology domain containing J1)
- PLTP

Further genes annotated to more specific terms (4):
GLTP, GLTPD2, MTTP, PLEKHA8

GO term: ceramide transfer activity
Removes a ceramide from a membrane or a monolayer lipid particle, transports it through the aqueous phase while protected in a hydrophobic pocket, and brings it to an acceptor membrane or lipid particle.
Identifier: GO:0120017
Synonyms: ceramide carrier activity
Parent terms: is a sphingolipid transfer activity
Child terms with annotated genes: cerebroside transfer activity (1); ceramide 1-phosphate transfer activity (4)
